Organism: Homo sapiens
Source: miEAA, miRBase Cluster precursor

microRNAs (2):
hsa-mir-4521, hsa-mir-6883

microRNA set: chr17 8144994 8187004
